Organism: Drosophila melanogaster
Source: Gene Ontology annotations
Aspect: cellular component
Further genes annotated only to more specific terms: 841
Evidence codes: IEA electronic annotation

Genes annotated directly: located in, IEA (6):
- HDAC6 (Histone deacetylase 6)
- PlexB (Plexin B)
- IFT46 (Intraflagellar transport 46)
- eys (eyes shut)
- Spn (Spinophilin)
- INPP5E (Inositol polyphosphate 5-phosphatase E)

GO term: plasma membrane bounded cell projection
A prolongation or process extending from a cell and that is bounded by plasma membrane, e.g. a cilium, lamellipodium, or axon.
Identifier: GO:0120025
Parent terms: is a cell projection
Child terms with annotated genes: ruffle (9); cilium (255); rhabdomere (51); lamellipodium (20); pseudopodium (6); cell projection membrane (128); cytoneme (12); muscle cell projection (1); neuron projection (528); cell hair (4); macropinocytic cup (1); glial cell projection (1); actin-based cell projection (44)
